Transcription factor: MYB (MYB proto-oncogene, transcription factor)
Species: Homo sapiens
Database: ChEA3 tissue library, heart
Content: genes co-expressed with the factor in samples of this tissue

Co-expressed genes (300):
PRIM2 CTD-2116N17.1 RP11-303G3.6 KCTD14 CASP8AP2 PAX9 ALG10 RAB40A DNAAF4 ANKRD18CP ZNF718 DCP1A KRTAP5-11 RP11-1277A3.2 PARGP1 IQCH DGCR5 ZC3H12B MAL2 ZCCHC18 RP11-27I1.4 BRI3BP HAUS5 ATP6V0D2 RP11-551L14.8
STPG4 EXO5 ZNF518A KDM4D BMS1P4 UBXN8 AC092835.2 RP11-123K3.4 NKX2-1 KLRA1P RP11-353N4.5 CHRNA5 RP11-834C11.7 CFAP47 ATP13A4 RP11-330M2.4 ERLEC1P1 RP1-274L7.4 ZC3H10 ANOS2P C20orf204 TRIM17 GHRL ALG1L2 AC007875.2
ACKR5 OVOS2P NFATC3 RP3-401D24.1 MRPS31P4 CEP164P1 ACMSD LRRC74BNL KDM8 IQANK1 FABP7 STRIP1 RCL1 RP11-407P15.1 H3P4 RPL13P6 RP5-1099D15.1 SMURF2P1 PARG ATP2C2 NLRP11 SCGB1A1 RP11-553K23.2 ENPP7P1 SUGT1P3
ENO4 UGT2B7 FAM187A RPSAP41 TCTN2 SLC35F4 XX-CR54.1 ZNRF2P2 TAT RP11-495P10.10 C3orf80 TMED6 RP1 CDH9 LRRC37BP1 PIGBOS1 SUV39H1 FAM91A1 UGT2A3 CDR1 RP11-453E17.3 MRPL35P3 HAPSTR1 PGA4 DMBT1
RP5-1173I20.1 OR7E126P PKD1L3 DPYS RBBP4P2 ENPP7P4 RP11-403I13.4 ZNF512 FXYD2 BMS1P17 SFTA3 CTD-2547E10.6 CTD-2313N18.7 HSD3BP5 SPTLC1P1 SRP54-AS1 GLUD1P2 TEX21P OR2A1 ESRRAP2 AQP2 RP11-815J4.6 BCORP1 PTPRVP RP11-346J10.2
XX-FW81066F1.2 AC016582.2 HNRNPCP2 NR2E3 TPTE2P6 MUC5B VPS11 BAGE2 AC006116.20 RPL23AP34 ULK4P2 CSNK1G1 UGT1A6 RP11-295P9.13 HMGB1P35 RP11-1036E20.7 LRRC37A11P RP11-343C2.9 FAM86FP CCDC196 PDE4DIPP4 ZNF729 RP1-283E3.4 AC243587.1 HMGN2P5
RP11-15B24.3 NOL12 AC007389.1 AC000095.12 FAM25A RNF186 LINC00431 SHISAL2A MGAM2 RP11-119D9.4 INHCAP HCG22 AP005242.1 AGAP13P RP11-848P1.9 PFN1P3 RP3-465N24.5 UGT2B10 CH17-385C13.2 FAM91A3P KRT13 SAPCD1 AC005779.2 PPP1R2P1 CTD-2285G11.1
FAM135B RP11-84A14.6 C3orf85 RP11-368J21.3 PRSS51 RP11-177B4.1 HNRNPA1P7 CYP4F2 FAM3D NKAPP1 ALDH3B2 SIGLEC22P RP11-23J9.7 KRT4 HMGN2P27 HSFY2 AC002429.5 RPS21P4 GNRHR SAA2-SAA4 RNASE3 F11 ANKRD18DP OR6U2P KHDRBS2
FUT4 ARHGEF38 SRD5A2 KRT5 H3-7 CD99P1 OR5BK1P TMEM61 ERICH6 YTHDF3 BMS1 MKRN3 RP11-369J21.13 SCAMP1 RP11-100G15.12 SAA4 RP11-340E6.1 DNAAF19 KRT6A CCDC179 C4BPA AC130709.1 NUP210P3 RP11-690I21.3 RP11-885B4.2
ZBTB32 RNF2P1 IGKJ2 AC144568.4 RP11-55J15.2 CTD-2207L17.1 ACSM5P1 RP11-69H7.2 CTD-2666L21.1 PDZK1P1 OR52H2P RP11-50E11.2 RP5-937E21.8 PPP1R2P10 SEPTIN14P19 RP11-343C2.7 DEFB109B BMS1P21 ZBTB45P1 BPIFB9P OR2A4 ACSM4 RP11-686G8.1 RP11-403I13.9 LY6D
SIGLEC6 ST3GAL1P1 KRT6B MIPEPP3 FAM86HP PFN1P4 RP11-73B2.6 AC010642.2 CDIPTOSP HNRNPCP3 RP11-206L10.8 MT1DP ZNF705A FAM25BP SCEL KRT6C H2BP1 RP4-614O4.11 LGALS17A RP11-475I24.9 RP11-274B21.13 RPL23AP18 RP11-402G3.5 MEI4 CYP27B1
RP11-77K12.5 BMS1P22 PPP1R42 FAM238A DEFB109A AC213203.1 RP3-511B24.5 CYP4A26P AC018804.6 DEFB109D BMS1P7 SNX18P26 CTC-295J13.3 DRC11L AC009120.3 HSD3B1 RP11-119J18.1 TMEM238L RP11-382B18.5 EEF1DP2 AC090958.5 PARP4P3 BP-2171C21.2 ATP13A5 RP11-392E22.5
